GO term: COG complex
Organism: Schizosaccharomyces pombe
Source: Gene Ontology annotations
Aspect: cellular component
Evidence codes: IBA biological aspect of ancestor; IEA electronic annotation; ISO sequence orthology
A multisubunit tethering complex of the CATCHR family (complexes associated with tethering containing helical rods) that has a role in tethering vesicles to the Golgi prior to fusion. Composed of 8 subunits COG1-8.
Identifier: GO:0017119
Synonyms: conserved oligomeric Golgi complex; Golgi transport complex
Parent terms: is a vesicle tethering complex; part of Golgi apparatus

Genes annotated directly (7):
- cog1 (COG complex subunit Cog1): part of, IEA; ISO
- cog2 (COG complex subunit Cog2): part of, ISO
- cog3 (COG complex subunit Cog3): part of, IBA
- cog4 (COG complex subunit Cog4): part of, ISO; IBA
- cog5 (COG complex subunit Cog5): part of, IEA; ISO
- cog6 (COG complex subunit Cog6): part of, IEA; IBA
- cog8 (COG complex subunit Cog8): part of, IEA; IBA
